Relations of Homo sapiens TRPV1 in MSigDB transcription factor motif sets, through Pathway Commons

TRPV1 has its expression controlled by ALX1; MYOD1; REPIN1; TFAP4; TRAF4.